Disease: alcohol-associated liver disease
Species: Mus musculus
Database: Rat Genome Database disease ontology annotations
Description: A liver disease resulting from excessive alcohol intake.
Identifier: DOID:0070658
Synonyms: alcoholic liver disease; alcoholic liver diseases; alcohol-related liver disease
Parent terms: is a liver disease; is a Alcohol-Related Disorders
Child terms with annotated genes: metabolic dysfunction and alcohol associated liver disease (57); alcoholic hepatitis (42); alcoholic liver cirrhosis (50)
Evidence codes: IAGP association of genotype and phenotype; IDA direct assay; IEP expression pattern; IMP mutant phenotype; ISO sequence orthology

Genes annotated directly (72):
- Nqo1 (NAD(P)H dehydrogenase, quinone 1): ameliorates, IDA PMID:34082111
- Sod1 (superoxide dismutase 1, soluble): treatment, ISO PMID:11266387
- Vegfa (vascular endothelial growth factor A): ISO PMID:24959006
- Cxcl2 (C-X-C motif chemokine ligand 2): ISO PMID:10498645
- Fas (Fas cell surface death receptor): ISO PMID:26429926
- Gstm1 (glutathione S-transferase, mu 1): ISO PMID:15932176; ISO PMID:26937962
- Mir122 (microRNA 122): IEP PMID:28987423
- Tlr2 (toll-like receptor 2): IEP PMID:16628628 | treatment, IEP PMID:30353422
- Aldh2 (aldehyde dehydrogenase 2, mitochondrial): ISO PMID:12198368 | severity, IMP PMID:26173414 | susceptibility, ISO PMID:1916152; ISO PMID:3189338
- Il6 (interleukin 6): sexual dimorphism, ISO PMID:12878926 | treatment, ISO PMID:27576501; ISO PMID:31116255
- Cd59b (CD59b antigen): ISO PMID:12483994
- Uchl5 (ubiquitin carboxyl-terminal esterase L5): ISO PMID:19609968
- Ca3 (carbonic anhydrase 3): ISO PMID:25684186
- Lpl (lipoprotein lipase): treatment, ISO PMID:28442378
- Nedd8 (neural precursor cell expressed, developmentally down-regulated gene 8): ISO PMID:12533840
- Il1b (interleukin 1 beta): ISO PMID:23009062
- Hif1a (hypoxia inducible factor 1, alpha subunit): ISO PMID:17085342
- Atg7 (autophagy related 7): IEP PMID:31090940
- Akt1 (Akt serine/threonine kinase 1): treatment, IEP PMID:35926779
- Hfe (homeostatic iron regulator): ISO PMID:18599584
- Tbxas1 (thromboxane A synthase 1, platelet): ISO PMID:9262373
- Fkbp5 (FK506 binding protein 5): ISO PMID:33710653
- Cebpa (CCAAT/enhancer binding protein alpha): ISO PMID:16433737
- Gstt1 (glutathione S-transferase, theta 1): ISO PMID:15932176; ISO PMID:26937962
- Egfr (epidermal growth factor receptor): IMP PMID:30502657
- Psmd14 (proteasome (prosome, macropain) 26S subunit, non-ATPase, 14): ISO PMID:19609968
- Bhmt (betaine-homocysteine methyltransferase): ISO PMID:25684186
- Ppard (peroxisome proliferator activator receptor delta): ISO from CTD PMID:27765815
- Ahr (aryl-hydrocarbon receptor): ameliorates, IDA PMID:36871955 | exacerbates, IMP PMID:34454169
- Slc39a13 (solute carrier family 39 (metal ion transporter), member 13): ISO PMID:25767260
- Myc (Myc proto-oncogene, bHLH transcription factor): disease progression, ISO PMID:26576483 | severity, IMP PMID:26576483
- Cat (catalase): treatment, ISO PMID:28898587; ISO PMID:8370342
- Pnpla3 (patatin-like phospholipase domain containing 3): ISO from CTD PMID:19946271
- Mtor (mechanistic target of rapamycin kinase): IEP PMID:31090940; ISO PMID:31090940
- Cav1 (caveolin 1, caveolae protein): treatment, ISO PMID:23764359
- Becn1 (beclin 1, autophagy related): IEP PMID:31090940
- Cxcl1 (C-X-C motif chemokine ligand 1): ISO PMID:10498645
- Tert (telomerase reverse transcriptase): IEP PMID:26725521
- Cxcl5 (C-X-C motif chemokine ligand 5): ISO PMID:10498645
- Angpt2 (angiopoietin 2): severity, ISO PMID:24959006
- Sod2 (superoxide dismutase 2, mitochondrial): treatment, IEP PMID:32236798
- Pcna (proliferating cell nuclear antigen): sexual dimorphism, ISO PMID:12878926
- Rela (Rela proto-oncogene, NFKB subunit): IEP PMID:35338490
- Eif2s1 (eukaryotic translation initiation factor 2, subunit 1 alpha): ISO PMID:21059295
- Otc (ornithine transcarbamylase): ISO PMID:19101528
- Adipor2 (adiponectin receptor 2): treatment, ISO PMID:24797033
- Plaur (plasminogen activator, urokinase receptor): ISO PMID:22098627
- Cd59a (CD59a antigen): ISO PMID:12483994
- Mir223 (microRNA 223): severity, IMP PMID:27679493
- Spp1 (secreted phosphoprotein 1): ISO from CTD PMID:18703563
- Sqstm1 (sequestosome 1): IEP PMID:31090940; ISO PMID:31090940
- Mir155 (microRNA 155): IEP PMID:28492308; ISO PMID:31090940 | ameliorates, IMP PMID:31090940
- Mmp9 (matrix metallopeptidase 9): ISO PMID:17374579
- Igf2 (insulin-like growth factor 2): ISO PMID:18505416
- Ager (advanced glycosylation end product-specific receptor): ISO PMID:36502724
- Tnf (tumor necrosis factor): ISO PMID:12878926; ISO PMID:7556590 | treatment, ISO PMID:15670576; ISO PMID:31116255; ISO PMID:9397994
- Tlr3 (toll-like receptor 3): treatment, IDA PMID:30870678; IMP PMID:23023014
- Gdnf (glial cell line derived neurotrophic factor): IEP PMID:35338490; ISO PMID:35338490
- Nfe2l2 (nuclear factor, erythroid derived 2, like 2): severity, ISO PMID:31340446 | treatment, IEP PMID:31906014
- Hamp (hepcidin antimicrobial peptide): ISO PMID:16433737
- Ppara (peroxisome proliferator activated receptor alpha): severity, IAGP PMID:15382117
- Keap1 (kelch-like ECH-associated protein 1): ISO PMID:22459801
- Ctla4 (cytotoxic T-lymphocyte-associated protein 4): susceptibility, ISO PMID:15208156
- Rbp4 (retinol binding protein 4, plasma): ISO from CTD PMID:16762690
- C6 (complement component 6): resistance, ISO PMID:15351314
- Tlr4 (toll-like receptor 4): IEP PMID:16628628
- Cps1 (carbamoyl-phosphate synthetase 1): ISO PMID:25684186
- Cd27 (CD27 antigen): ISO PMID:16698589
- Mif (macrophage migration inhibitory factor (glycosylation-inhibiting factor)): ISO PMID:11798463
- Ace (angiotensin I converting enzyme): severity, ISO PMID:3028446 | treatment, ISO PMID:28691216
- Cyp2e1 (cytochrome P450, family 2, subfamily e, polypeptide 1): IEP PMID:29401608; ISO PMID:9927612 | treatment, IEP PMID:25592162; IEP PMID:29902864; ISO PMID:30192013
- Cldn1 (claudin 1): treatment, ISO PMID:31116255

Further genes annotated to more specific terms (97):
- Tjp1 (tight junction protein 1)
- Fabp2 (fatty acid binding protein 2, intestinal)
- Slc10a1 (solute carrier family 10 (sodium/bile acid cotransporter family), member 1)
- Nr1h3 (nuclear receptor subfamily 1, group H, member 3)
- Ccl3 (C-C motif chemokine ligand 3)
- Hmgcr (3-hydroxy-3-methylglutaryl-Coenzyme A reductase)
- Foxo1 (forkhead box O1)
- Vwf (Von Willebrand factor)
- Jak2 (Janus kinase 2)
- App (amyloid beta precursor protein)
- Il18 (interleukin 18)
- Col1a1 (collagen, type I, alpha 1)
- Tgfb1 (transforming growth factor, beta 1)
- Atg3 (autophagy related 3)
- Ccr2 (C-C motif chemokine receptor 2)
- Ldlr (low density lipoprotein receptor)
- Mir93 (microRNA 93)
- Cd68 (CD68 antigen)
- Adra2a (adrenergic receptor, alpha 2a)
- Nr1h4 (nuclear receptor subfamily 1, group H, member 4)
- Ar (androgen receptor)
- Plau (plasminogen activator, urokinase)
- Sell (selectin, lymphocyte)
- Lrp1 (low density lipoprotein receptor-related protein 1)
- Nr0b2 (nuclear receptor subfamily 0, group B, member 2)
- Mmp13 (matrix metallopeptidase 13)
- Lbp (lipopolysaccharide binding protein)
- Timp1 (tissue inhibitor of metalloproteinase 1)
- Mir193b (microRNA 193b)
- Ccr5 (C-C motif chemokine receptor 5)
- Ctsb (cathepsin B)
- Nfkb1 (nuclear factor of kappa light polypeptide gene enhancer in B cells 1, p105)
- Ddr2 (discoidin domain receptor family, member 2)
- Tlr9 (toll-like receptor 9)
- Mir483 (microRNA 483)
- Alb (albumin)
- Sts (steroid sulfatase)
- Mboat7 (membrane bound O-acyltransferase domain containing 7)
- Mir338 (microRNA 338)
- Bcl2 (B cell leukemia/lymphoma 2)
- Tg (thyroglobulin)
- Fgf15 (fibroblast growth factor 15)
- Stat4 (signal transducer and activator of transcription 4)
- Agt (angiotensinogen)
- Dnmt1 (DNA methyltransferase 1)
- Ubd (ubiquitin D)
- C3 (complement component 3)
- Lep (leptin)
- Tead1 (TEA domain family member 1)
- Serpine1 (serine (or cysteine) peptidase inhibitor, clade E, member 1)
- Ccl2 (C-C motif chemokine ligand 2)
- Pemt (phosphatidylethanolamine N-methyltransferase)
- Nfkbia (nuclear factor of kappa light polypeptide gene enhancer in B cells inhibitor, alpha)
- Mthfr (methylenetetrahydrofolate reductase)
- Ocln (occludin)
- Nr1d1 (nuclear receptor subfamily 1, group D, member 1)
- Gabrg2 (gamma-aminobutyric acid type A receptor, subunit gamma 2)
- Adipoq (adiponectin, C1Q and collagen domain containing)
- Ddr1 (discoidin domain receptor family, member 1)
- C1qc (complement component 1, q subcomponent, C chain)
- Mir532 (microRNA 532)
- Mir421 (microRNA 421)
- Cxcl15 (C-X-C motif chemokine ligand 15)
- Cd36 (CD36 molecule)
- Mmp2 (matrix metallopeptidase 2)
- Arrb2 (arrestin, beta 2)
- Birc3 (baculoviral IAP repeat-containing 3)
- Srebf2 (sterol regulatory element binding factor 2)
- Il13 (interleukin 13)
- Cd14 (CD14 antigen)
- Scarb1 (scavenger receptor class B, member 1)
- Mir141 (microRNA 141)
- Cpt1a (carnitine palmitoyltransferase 1a, liver)
- Icam1 (intercellular adhesion molecule 1)
- Serpinf1 (serine (or cysteine) peptidase inhibitor, clade F, member 1)
- Actg2 (actin, gamma 2, smooth muscle, enteric)
- Ccl5 (C-C motif chemokine ligand 5)
- Mir423 (microRNA 423)
- Nlrc5 (NLR family, CARD domain containing 5)
- Mir17 (microRNA 17)
- Ren1 (renin 1 structural)
- Col3a1 (collagen, type III, alpha 1)
- Il18bp (interleukin 18 binding protein)
- Mir484 (microRNA 484)
- Cyp7a1 (cytochrome P450, family 7, subfamily a, polypeptide 1)
- Klf5 (Kruppel-like transcription factor 5)
- Abcb11 (ATP-binding cassette, sub-family B member 11)
- Smad3 (SMAD family member 3)
- Nlrp3 (NLR family, pyrin domain containing 3)
- Ppargc1b (peroxisome proliferative activated receptor, gamma, coactivator 1 beta)
- Crp (C-reactive protein, pentraxin-related)
- Mpo (myeloperoxidase)
- Srebf1 (sterol regulatory element binding transcription factor 1)
- Ppargc1a (peroxisome proliferative activated receptor, gamma, coactivator 1 alpha)
- Cnp (2',3'-cyclic nucleotide 3' phosphodiesterase)
- Tm6sf2 (transmembrane 6 superfamily member 2)
- Sult1e1 (sulfotransferase family 1E, member 1)
